Organism: Mus musculus
Source: miEAA, miRTarBase mature

microRNAs (9):
mmu-miR-150-5p mmu-miR-185-5p mmu-miR-3473a mmu-miR-363-5p mmu-miR-466f-3p mmu-miR-466m-3p mmu-miR-466o-3p mmu-miR-696 mmu-miR-882

microRNA set: Ppargc1a
